Organism: Macaca mulatta
Source: Gene Ontology annotations
Aspect: biological process
Evidence codes: IEA electronic annotation

Genes annotated directly (2):
- GNL3 (G protein nucleolar 3): involved in, IEA
- GNL3L (G protein nucleolar 3 like): involved in, IEA

GO term: positive regulation of protein localization to chromosome, telomeric region
Any process that activates or increases the frequency, rate or extent of protein localization to chromosome, telomeric region.
Identifier: GO:1904816
Synonyms: positive regulation of protein localisation to chromosome, telomeric region; positive regulation of protein localization to telomere; up regulation of protein localisation to chromosome, telomeric region; up regulation of protein localization to chromosome, telomeric region; up regulation of protein localization to telomere; up-regulation of protein localisation to chromosome, telomeric region
Parent terms: is a positive regulation of protein localization; is a regulation of protein localization to chromosome, telomeric region
Regulates: positively regulates protein localization to chromosome, telomeric region
